TINF2
Homo sapiens, miEAA, NPInter mature

microRNAs (31):
- hsa-miR-1207-3p
- hsa-miR-125a-3p
- hsa-miR-125b-1-3p
- hsa-miR-1288-3p
- hsa-miR-1293
- hsa-miR-1909-3p
- hsa-miR-2276-3p
- hsa-miR-24-2-5p
- hsa-miR-26b-3p
- hsa-miR-3119
- hsa-miR-3122
- hsa-miR-3140-3p
- hsa-miR-3157-5p
- hsa-miR-3184-5p
- hsa-miR-3187-3p
- hsa-miR-3199
- hsa-miR-331-3p
- hsa-miR-376a-3p
- hsa-miR-376b-3p
- hsa-miR-423-3p
- hsa-miR-4281
- hsa-miR-4309
- hsa-miR-4319
- hsa-miR-4320
- hsa-miR-449c-3p
- hsa-miR-544b
- hsa-miR-558
- hsa-miR-573
- hsa-miR-576-3p
- hsa-miR-670-3p
- hsa-miR-759
